Organism: Saccharomyces cerevisiae
Source: YeastEnrichr library PPI Hubs BioGRID 2018
Set type: interaction partners of the named gene

Genes (57):
- ASR1 (ubiquitin-protein ligase ASR1)
- CCR4 (CCR4-NOT core exoribonuclease subunit CCR4)
- CDC14 (phosphoprotein phosphatase CDC14)
- CDC73 (Cdc73p)
- CMR1 (Cmr1p)
- DHH1 (DExD/H-box ATP-dependent RNA helicase DHH1)
- DSN1 (MIND complex subunit DSN1)
- GAL11 (Gal11p)
- GAL4 (galactose-responsive transcription factor GAL4)
- GCN4 (amino acid starvation-responsive transcription factor GCN4)
- HHF1 (histone H4)
- HHF2 (histone H4)
- HHT1 (histone H3)
- HHT2 (histone H3)
- HOG1 (mitogen-activated protein kinase HOG1)
- HTB1 (histone H2B)
- HTB2 (histone H2B)
- INA22 (Ina22p)
- IWR1 (Iwr1p)
- MMS22 (Mms22p)
- MPT5 (Mpt5p)
- MSH2 (mismatch repair ATPase MSH2)
- MUS81 (Mus81p)
- NAB2 (mRNA-binding protein NAB2)
- NPA3 (GTPase NPA3)
- ORC1 (origin recognition complex subunit 1)
- PAN3 (PAN-complex poly(A)-binding subunit PAN3)
- PDE2 (3',5'-cyclic-nucleotide phosphodiesterase PDE2)
- RET1 (DNA-directed RNA polymerase III core subunit RET1)
- RPA135 (DNA-directed RNA polymerase I core subunit RPA135)
- RPA190 (DNA-directed RNA polymerase I core subunit RPA190)
- RPA43 (DNA-directed RNA polymerase I subunit RPA43)
- RPB11 (DNA-directed RNA polymerase II core subunit RPB11)
- RPB3 (DNA-directed RNA polymerase II core subunit RPB3)
- RPB4 (DNA-directed RNA polymerase II subunit RPB4)
- RPB7 (DNA-directed RNA polymerase II subunit RPB7)
- RPB8 (DNA-directed RNA polymerase core subunit RPB8)
- RPB9 (DNA-directed RNA polymerase II core subunit RPB9)
- RPC40 (DNA-directed RNA polymerase core subunit RPC40)
- RPC82 (DNA-directed RNA polymerase III subunit C82)
- RPF2 (rRNA-binding ribosome biosynthesis protein RPF2)
- RPO21 (DNA-directed RNA polymerase II core subunit RPO21)
- RSP5 (NEDD4 family E3 ubiquitin-protein ligase)
- RTR1 (RNA polymerase II subunit B1 CTD phosphatase RTR1)
- SET2 (histone methyltransferase SET2)
- SLF1 (Slf1p)
- SPT16 (chromatin-remodeling protein SPT16)
- SPT4 (transcription elongation factor SPT4)
- SPT5 (transcription elongation factor SPT5)
- SRB4 (Srb4p)
- SRB5 (Srb5p)
- SRO9 (Sro9p)
- TAF14 (TATA-binding protein-associated factor TAF14)
- TFC4 (transcription factor TFIIIC subunit TFC4)
- TFG1 (transcription factor IIF subunit TFG1)
- TOM1 (E3 ubiquitin-protein ligase TOM1)
- TPK2 (cAMP-dependent protein kinase catalytic subunit TPK2)

Gene list: RPC10
